ZBTB25 (zinc finger and BTB domain containing 25)
Homo sapiens, ChEA3, ARCHS4 co-expression library

Content: the 300 genes whose expression follows the factor's most closely across public RNA-seq samples

Co-expressed genes (300):
CA5A, SLC35E3, FAM221A, RPS6KA5, ZNF793, ZBTB8B, MPV17L, ZNF556, TSLIG3C, ZNF506, TLCD2, ZBTB8A, AP4S1, GEMIN6, TRIM72, TCF23, ZNF554, ZNF445, C5AR2, TRIM73, GTF2IRD2, CCDC122, ZNF891, NPFFR1, HERC2P8,
ZNF713, HERC2P5, BCAS4, SCIMP, PKD1L2, MORN3, ZNF26, NMNAT1, PEX26, PGBD4, ZNF665, GABPB2, TCEANC2, LRRC57, HCAR1, ZNF70, HELB, ORC4, CYSLTR1, TMEM266, RILPL1, KIR3DX1, CNR2, SLC25A16, MCF2L2,
PCDHB1, TMEM192, PARP15, ZNF383, ZNF774, WTIP, PSPN, AGO3, ACBD7, METTL21A, ZNF431, OPA3, OLA1P3, HNRNPA1P54, PCSK7, SPIRE2, ZNF8, RASGRP3, OPHN1, PCDHA4, CA5B, ZNF850, RBM22P2, ZNF101, CNKSR3,
XPNPEP3, SCAND2P, MRPS17P1, ZNF785, SFI1, ZNF674, TMEM212, NUGGC, ZNF716, SH2D3A, OR7D2, AP1M1, DAPK2, POLR2J3, PDE4C, ZNF320, XKR9, ZNF382, SLC9A4, MGAT4C, LYRM7, P2RX5-TAX1BP3, TOGARAM2, TAF8, WDPCP,
HINFP, SLC25A45, KIF6, ADAMTSL3, MOGAT3, ATP1A4, METTL2B, ASB3, CCNB3P1, SLC27A5, CATSPERG, IZUMO2, SCLY, CLN3, GK5, PPP5D1P, C2CD3, ACOT11, DMAC2L, SHISA9, OR7E94P, TSPAN10, ZNF587, SPRYD4, FBXL20,
IDO2, MTO1, CRPPA, ZDHHC24, TERB1, ZKSCAN3, ZNF490, ADGRD2, PCDHGA6, ZNF557, RDH13, SLC26A8, PDZD7, FAM227A, RPP14, CFAP74, SLC35A3, KPNA5, MDM4, EBPL, TMEM213, GANAB, ALG14, LRRC74B, ZNF814,
MTFMT, TRIM41, PROSER3, CEACAM22P, FAM228B, USP8, LRRC59, USHBP1, ZNF527, CNOT6L, MPLKIP, IHO1, ASPA, ODF2L, CCDC125, CLN5, OLA1P2, TMEM105, FBXO48, SPACA6, PDE11A, MYLK3, RNFT2, SLC36A2, ZNF843,
TCAF2, NEK5, MTND4P30, ZNF829, U2AF2, DAND5, RHBG, ZC3H12D, RPAP2, KCNG4, ZNF396, SLFN12L, PXMP4, HDGF, PRR19, TMEM116, LINC02210, PTGES3L, SUZ12P1, EXOSC6, EFCAB12, ZNF562, GPR82, ZNF37BP, ABHD1,
HYKK, NSRP1, OPRD1, HDLBP, AFMID, TRAPPC2, ORAI2, EFCAB11, ADAMTS4, RAD51D, CFAP54, SPATA6L, YIPF4, ZNF726, ABCC9, CFAP69, KCTD19, CFAP92, HEMK1, ZNF844, TFAP4, RPS6P20, HTN1, F2RL3, ZNF273,
GLB1L3, PAAF1, ELOCP33, CCR4, SEC61A1, ZSWIM1, AMD1P4, LRCH3, CYB5R5, ZNF969P, PLEKHD1, FAAP24, ANKS4B, HYPK, ORC6, MANSC1, KLHL33, LHFPL5, ZNF283, LYPD5, EIF4G1, ZNF791, FAM110D, BTBD7P1, L2HGDH,
DISP2, SPINK9, CYP27C1, SFXN2, PCBD2, LRRC36, WFDC1, SLC60A2, STPG1, SPC25, MAS1, NFE2L1, ABCA9, COX18, P4HB, ZNF264, SLC14A2, GALR1, ZBTB3, PCDHA9, SFT2D2, SULT1B1, FOXL2NB, FRK, NICN1,
LRTOMT, NOL9, ATP6V0A2, HFE, DMC1, TRMT9B, CABP4, SZRD1, TMEM68, MAPKAPK5, USP5, RAB1B, ZNF419, IL12RB1, SCAI, GTF2IP7, YKT6, APH1A, PLA2G4C, MARVELD3, TRAF7, ZNF766, SLC52A1, UBXN2A, TTC7B
